Organism: Homo sapiens
Source: Harmonizome dataset GWASdb SNP-Disease Associations
Set type: disease
Association: gene-disease associations by manual GWAS curation
Measurement: genetic association by data aggregation from genome-wide association and other genetic association studies

Genes (45):
HLA-DPB1 NAB1 IL12RB2 TNPO3 TNFSF15 SPIB RPL3 CLEC16A EXOC3L4 RAD51B TNFSF8 TIMMDC1 TSBP1 RPS6KA4 ARHGAP31 TMEM39A IL7R TNFRSF1A IKZF3 DENND1B PRDM16 PLCL2 MED1 PRICKLE1 COL17A1
ELMO1 TP63 CDK12 SDK1 PLCB1 FBXL20 SLC17A8 PAX3 GRIK1 CNTN5 GLI3 MANBA STAT4 CCDC88B LBH HECTD4 HNRNPK MACIR MAPT COLEC12

Gene set: liver cirrhosis
Link: http://jjwanglab.org/gwasdb/gwasdb2/gwasdb2/go_trait/DOID:5082
